TCR signalosome (GO:0036398)
Mus musculus, miEAA, GO Annotations indirect mature

microRNAs (11):
- mmu-miR-466m-5p
- mmu-miR-466k
- mmu-miR-210-3p
- mmu-miR-466h-5p
- mmu-miR-466d-5p
- mmu-miR-466f
- mmu-miR-466l-5p
- mmu-miR-466n-5p
- mmu-miR-669m-5p
- mmu-miR-466i-5p
- mmu-miR-466j
